# ADEFOVIR DIPIVOXIL

Organism: Homo sapiens
Source: DSigDB
Evidence: text mining of abstracts

Genes named with it (3):
- IFNA17 (interferon alpha 17): PMID 22441104, 21863639, 22571900, 20586929, 21491412
- TSC1 (TSC complex subunit 1): PMID 20558919, 23194375, 19780875, 21186536, 22939662, 21143368
- SLC17A5 (solute carrier family 17 member 5): PMID 22734234, 22715739, 21750724, 23498831, 24019010, 21993835
